# inner ear development

Organism: Danio rerio
Source: FishEnrichr library Phenotype GeneRIF Predicted zscore
Set type: genes predicted for the term from their co-expression with genes already linked to it

Genes (80):
col18a1a sox21a smarca4a ajuba id1 sox5 fgfr2 hes1 vap igf2bp1 dla hmcn2 egfl6 fgfr1a frem2a pcdh18b col1a1a pou5f3 tfap2c mmp11a sfrp2 notch3 hoxd4a dbx1b and1
adgrg6 ptch2 col1a1b fzd7a sox11a abrab amotl2a ntn2 fzd7b fras1 ephb4a frem1b boc adgra2 fgf3 smo col4a6 fbn3 cdon gpc4 ccnd1 sox9a meis1b lfng etv4
yap1 nr2e1 angptl2b plod1a smyhc1 gli1 fbln1 lama5 pdgfra snai1b tfap2a thbs4b gli2b gli2a col12a1b and2 dkc1 nr2f1a frem3 dvl2 stm lamb1a dld asb11 sfrp1a
wnt5b hapln1a fzd2 ephb4b col4a5
